Organism: Danio rerio
Source: Alliance of Genome Resources disease annotations
Evidence codes: IEA electronic annotation; TAS traceable author statement

Associated genes (1):
- gne (glucosamine (UDP-N-acetyl)-2-epimerase/N-acetylmannosamine kinase): implicated via orthology, IEA based on GNE (Hsa) | implicated, TAS (rm4) PMID:36353515

Disease: GNE myopathy
A myopathy that is characterized by progressive skeletal muscle atrophy, distal muscle weakness and bilateral foot drop caused by weakness of the anterior tibialis muscles with onset in early adulthood, and that has material basis in mutations in the GNE gene which encodes the rate-limiting enzyme of sialic acid biosynthesis.
Identifier: DOID:0080718
Synonyms: distal myopathy, Nonaka type; DMRV; IBM2; inclusion body myopathy 2; inclusion body myopathy 2, autosomal recessive; inclusion body myopathy, autosomal recessive
Parent terms: is a autosomal recessive disease; is a distal myopathy; is a inclusion body myositis
